Organism: Homo sapiens
Source: Enrichr library Rummagene signatures
Set type: gene sets mined from supplementary tables of open-access papers
Resource: https://rummagene.com/

Labelled down (336):
MX1, FAS, CBX4, JUN, KRT1, NKG7, PEX2, TBPL1, MUL1, MKNK2, FAM53C, SOCS1, MAD2L1BP, B3GNT2, FBXO33, MRPL10, PER1, CREBRF, MEX3C, DUSP1, SH2B3, MT2A, TAMALIN, S100A8, OSER1,
RC3H2, C1GALT1, CSRNP1, ITGAE, TERF2IP, USP38, TYW1, TXNRD3, LYZ, RAB9A, GSTM1, ZC3H12A, MT1X, FASTKD5, OSM, PRNP, DEGS1, TGIF1, DYNLT1, HERPUD1, HSPA13, BIRC3, RAB21, PPP1R15B, TXNDC5,
CAMK2D, RCL1, TYW1B, UBE2J1, MZB1, ZFP36, UTRN, KLHL28, BCL3, KLRD1, CD300A, GZMA, ATXN1L, H1-2, CCR4, RO60, IFI44L, GPR183, CDCA4, ITGAM, PELI1, BTG1, NR4A2, EFHD2, RAB5A,
JCHAIN, MTHFD2, RGS2, MCRIP2, PATL2, ABHD17B, NFKBIA, PPP2CA, EPSTI1, ADAM19, PLPP5, CLP1, IKZF5, PRF1, TP53INP1, YPEL5, RAB18, SDE2, S100A9, TOR1AIP1, UVRAG, HVCN1, MED13, PLEK, PDE4B,
CST7, MAP3K1, CD74, IFI44, HLA-DRA, SERINC1, CEBPB, BACH2, BTG2, IER5, NCOA3, IREB2, IRF1, NFKBIB, HIF1A, ZNF394, ZFP91, MYADM, NRBF2, GZMH, LAPTM4A, RBM38, NFE2L2, NFIL3, TRAK1,
TENT5C, YBX3, MRM3, KAT7, IRF2BP2, G3BP2, RAB30, KRR1, NAMPT, LGALS1, CCNG2, RAB8B, HMGB2, DUSP5, LYN, CXCR4, IGLL5, HLA-DQA2, TMEM50A, EIF1, RHOH, SELENOK, TCL1A, MX2, SAR1A,
LRRC59, PJA2, PPP3R1, SIK1, ADGRG1, HLA-DRB1, KBTBD2, CLDND1, RPS26, ODC1, FEN1, KDM2A, SGTB, ZFAND2A, HLA-DRB4, ARPC5L, ZNF644, LYST, SLC2A1, RUNX3, SIAH2, CIRSR, BNIP2, DHRS3, H3-5,
NR4A1, YWHAH, SPTY2D1, CDKN1A, RNF6, STX11, CUL5, ZCCHC2, ZBTB10, ELOA, PTPN1, TRMO, ZBTB7A, CCDC59, SELENOT, NAA50, GRPEL1, HOPX, GUCD1, METRNL, EIF5, GPR174, CGRRF1, S100A4, PTGER4,
RAB1A, HLA-DQB2, SPON2, GZMB, CFL2, FBXW7, MAFK, EIF2AK3, AAR2, GTF2B, PRSS23, BCAS2, HLA-DRB5, ALG2, HLA-DQB1, P2RY10, BACH1, LGALS3, TYROBP, PAFAH1B2, MRPL44, PDLIM1, ADNP2, CXXC5, CKAP4,
LLPH, YWHAG, DDX6, CTSW, FEM1B, FBXO28, CD69, P2RX5, ATP6V0C, GNA12, IGLL1, DUSP2, CASK, NINJ1, GCC1, PPTC7, BHLHE40, SMCR8, CYCS, CD83, RHOB, PPP1R15A, S1PR5, ARPP19, RBBP6,
HBA2, COQ10B, HLA-DRB3, PYROXD1, MAP3K8, EIF1B, ZFP36L2, EIF1AD, DDIT4, GYG1, PRDM1, PPIF, CDR2, TIMM10B, ZNF639, KANSL2, DNAJB9, IFI30, SMIM15, CSNK1G3, PTP4A1, H3-3A, IKZF3, RAP2C, TNFAIP3,
PIK3CA, DDIT3, PIK3AP1, FURIN, RPS26P11, RGS1, TM2D3, HBA1, VAMP1, KLF10, CCNT1, PRDM2, OTUD1, MAPK1IP1L, MATK, SQSTM1, GSTM5, SGK1, USP3, FOS, GADD45A, BZW1, MOB4, TGFBR3, TFAM,
PMAIP1, DEFA5, SPI1, TIMM17A, TIFA, KCTD5, ATF7IP, RIPK2, MEF2D, JMJD6, WHAMM, FCRL6, ZEB2, BCL2A1, SNN, CHPT1, HBP1, GOLT1B, JUNB, GPR18, KLHL24, JUND, IRF8, TMEM156, HLA-DQA1,
SBDS, JAZF1, CD79B, IRS2, MIER1, RELB, FCHSD2, LRRC8C, PIM3, TMEM167B, TBX21

Set: PMC4636226-pone.0141171.s004.xls-Genes Down mRNA-Unnamed 32
Study: PMC4636226
